Organism: Homo sapiens
Source: Harmonizome dataset ChEA Transcription Factor Binding Site Profiles
Set type: transcription factor binding site profile
Association: gene-transcription factor binding site profile associations from low-throughput or high-throughput transcription factor functional studies
Measurement: association by data aggregation

Genes (412):
GMEB2, PPP1R14A, GNG3, TLE4, RAB35, PHF12, ARMC2, LOC728445, RBMS1, MGAT5, IKZF3, RAB11FIP1, ATAD2, EVL, TMEM131L, PPP3CC, S100A11, GLG1, MPHOSPH9, TNFAIP3, DPP4, FHIT, STAG2, PCED1B, VMP1,
ISY1, AGO2, PRKN, RGS12, LINC02870, ACIN1, DARS1, ACTN1, HAPLN3, ITPKB, PLLP, TEX26, STK17B, APOL6, DACT1, IKBKE, ZFR2, MAML2, BCOR, BCL2, CD6, ADHFE1, TLCD1, ARHGAP25, TPRG1,
GPR17, PPP1R15A, TSHZ1, JAML, MAGIX, KCNA3, PLN, GNA15, MIR17HG, CABIN1, FCMR, CDC42, BCL6, TNRC6B, C14orf119, ARRB1, RASA2, LRRC2, NFATC3, SH3KBP1, NCK2, ZNF790, NPAS2, GRAP2, SLFN12L,
WBP1L, CHSY1, RAD51B, HADH, CTIF, PPP4R1L, SLFN5, FOXP1, SPTBN1, DIPK1A, SNPH, EPAS1, BSCL2, CARMIL1, IL7R, CIAO2A, MTRFR, LCP2, VIPR2, SPINT2, RAB11FIP4, ARID1A, INSR, PPTC7, MYO3B,
IL24, JUND, TUBA4A, ZHX2, BATF, FAM9C, ATP10A, CLEC16A, RAC2, RAB27B, NEK8, LINC02914, SYNDIG1, ADAR, TUBA4B, TBC1D4, HIPK2, SLA, TRA, LIME1, CALD1, CTNND1, GPR171, CD247, KLF12,
BLTP3B, GPR183, VAV3, SOCS1, MALAT1, MYO18A, LRRFIP1, GLB1L, CREM, MPZL3, CA6, PLEC, SSBP2, PLEKHA4, ZNF704, LOC440149, STK16, INTS6L, PTGIR, CD8B, MED15, LOC100131289, PALM2AKAP2, CAMK2D, LOC100131310,
RASSF5, ITK, CD69, LRRC28, CYFIP2, RASGRP3, SDK1, IRF4, N4BP2, IGF1R, TNFAIP8, TRIB1, SORBS3, YPEL5, CDC14A, IKZF1, FCER2, ARSJ, CFLAR, LEF1, RNF168, ADGRV1, VPS35L, SYTL3, TMEM43,
DUSP2, EEIG2, RASSF3, SLC38A1, FLI1, TMEM243, MSI2, RIN3, TRAK2, COPB1, GGACT, NRCAM, PTPN22, SLC26A11, JCAD, PITPNB, RFX3, AGAP2, ASB7, SORL1, INO80, HEMK2, ZNRF1, MACF1, ST18,
CEP85L, RMI2, ADTRP, BICDL1, ZNF569, SIX3, MYH9, CRYGN, TBC1D23, IL1RAP, MPRIP, AUTS2, DLGAP5, INTS13, MED12L, EGR2, GZMK, NABP1, GGTLC1, TTC39C, PRDM1, IL36R, ZNF570, C3orf18, HEMK1,
ST6GAL1, PTPRN2, ANXA11, ERG, HK1, WDFY2, HRH2, ACOXL, HEG1, KLHL6, SYNGAP1, ARB2BP, EHD1, PVT1, FYN, PDE4B, BCL11B, EDAR, ZBP1, DYNLT1, NUP210, MYO10, GPR65, LPIN1, AKAP13,
CDCP1, PGM1, RAPGEF1, ARL6IP5, HES1, POLR1A, SMPD3, SNX9, RRS1, MAN1C1, FASLG, HMMR, STAT5A, SOCS3, MAT2B, TLE5, NELL2, ZNF616, SETBP1, NSMCE1, TNFRSF14, LDLRAD4, DACH1, HIPK1, HDAC4,
MYOM2, ARID5A, FIRRM, PPP1CA, ZNF518A, CAPZB, LY86, IL6R, ATP11A, HNRNPF, TRMO, IZUMO4, TESPA1, RAB7A, CD14, TG, TMEM71, SUSD6, SKI, LAMA2, STARD4, ENTPD4, STK4, CELA3A, RGCC,
LPAL2, CCDC9B, SELPLG, DENND5A, NUP35, LEPROTL1, ITGB2, FURIN, SARAF, DIP2B, ANKRD44, BCL11A, FLJ21408, IGH, KLHDC2, TRAF3IP3, TES, NCR3LG1, CUTA, CD44, ATXN1, SLC3A2, IL2RA, CD109, LOC344967,
MGAT1, TSPAN31, CDKN2C, SENP7, NOSIP, LOC100128059, PLEKHB2, DENND10P1, PTGR3, KIF13B, PRSS2, PRKCH, LOC100130476, MAD1L1, TUT7, TIAM1, MBOAT4, HECW2, LYSMD2, SUB1, PIK3R5, LINC01554, NDUFA2, CA5A, MOB3A,
CISH, PARD3B, WWC3, SNX10, GLB1, PRTFDC1, CDH13, RAB8B, STAT4, RUNX1, SGSH, SNX1, NUDCD2, PDE9A, TBC1D2B, TRAF1, ZNF267, SEC14L1, UBAC2, LPIN2, MAP3K14, LOC399715, TMCO6, FGFR1OP2, CHD7,
CUBN, RAP1A, PATL2, HABP4, SLC35G6, PDE3B, GNPDA1, HNRNPC, LINS1, MAPKAPK3, DDB2, LOC284648, MAST3, RORA, HIVEP2, PTPRE, ATG14, ME2, RUNX1-IT1, ITPR1, CHN1, CD2, PRMT7, HMGA1, RAB22A,
WASF2, STRADB, NSUN7, CLDN1, SLC39A8, PRRG2, CHST11, SFMBT2, CLUHP3, STAT3, BACH2, DNAH9

Gene set: STAT6-20620947-CD4_POS_T-HUMAN
Study: PMID:20620947
